regulation of appetite
Homo sapiens, Harmonizome dataset GO Biological Process Annotations 2015

Any process which modulates appetite, the desire or physical craving for food. (Gene Ontology, GO_0032098)

Link: http://amigo.geneontology.org/amigo/term/GO:0032098
Set type: biological process

Genes (22):
BBS2, HTR4, LEP, NPFF, SPX, OPRM1, GHRL, MKKS, NENF, CCK, GALP, UCN, NPY, POMC, CARTPT, PPARA, BBS4, SLC22A3, PYY, HTR2C, GHSR, PPY
